Organism: Rattus norvegicus
Source: miEAA, miRWalk GO mature

microRNAs (3):
rno-miR-1-3p, rno-miR-206-3p, rno-miR-320-3p

microRNA set: GO0001932 regulation of protein phosphorylation
